Organism: Rattus norvegicus
Source: Gene Ontology annotations
Aspect: biological process
Evidence codes: IBA biological aspect of ancestor; IEA electronic annotation; IMP mutant phenotype; ISO sequence orthology

Genes annotated directly (7):
- Egfr (epidermal growth factor receptor): involved in, ISO
- Hmox1 (heme oxygenase 1): acts upstream of or within, ISO
- Mtor (mechanistic target of rapamycin kinase): acts upstream of or within, ISO | involved in, IBA
- Npc1 (NPC intracellular cholesterol transporter 1): acts upstream of or within, ISO
- Poldip2 (DNA polymerase delta interacting protein 2): acts upstream of or within, ISO
- Tsc1 (TSC complex subunit 1): involved in, IMP (occurs in hippocampal neuron) PMID:23435171
- Tsc2 (TSC complex subunit 2): involved in, IMP PMID:24599401

Genes annotated directly: involved in, IEA; ISO (5):
Lrrk2 Pink1 Qsox1 Smcr8 Usp36

Further genes annotated to more specific terms (24):
- Phf23 (PHD finger protein 23)
- Fez2 (fasciculation and elongation protein zeta 2)
- Scfd1 (sec1 family domain containing 1)
- Becn1 (beclin 1)
- Usp30 (ubiquitin specific peptidase 30)
- Ubqln4 (ubiquilin 4)
- Htra2 (HtrA serine peptidase 2)
- Rnf41 (ring finger protein 41)
- Lypla1 (lysophospholipase 1)
- Vps13c (vacuolar protein sorting 13 homolog C)
- Sec22b (SEC22 homolog B, vesicle trafficking protein)
- Mtm1 (myotubularin 1)
- Clec16a (C-type lectin domain containing 16A)
- Rubcn (rubicon autophagy regulator)
- Pptc7 (protein phosphatase targeting COQ7)
- Fbxl4 (F-box and leucine-rich repeat protein 4)
- Tspo (translocator protein)
- Fez1 (fasciculation and elongation protein zeta 1)
- Tp53 (tumor protein p53)
- Tmem39a (transmembrane protein 39a)
- Tigar (TP53 induced glycolysis regulatory phosphatase)
- Ehmt2 (euchromatic histone lysine methyltransferase 2)
- Hdac6 (histone deacetylase 6)
- Nupr1 (nuclear protein 1, transcriptional regulator)

GO term: negative regulation of macroautophagy
Any process that stops, prevents, or reduces the frequency, rate or extent of macroautophagy.
Identifier: GO:0016242
Synonyms: down regulation of macroautophagy; down-regulation of macroautophagy; downregulation of macroautophagy; negative regulation of starvation-induced autophagy
Parent terms: is a negative regulation of autophagy; is a regulation of macroautophagy
Regulates: negatively regulates macroautophagy
Child terms with annotated genes: negative regulation of autophagosome maturation (5); negative regulation of mitophagy (11); negative regulation of autophagosome assembly (13); negative regulation of aggrephagy (2)
